PLSCR1 (phospholipid scramblase 1)
Homo sapiens, ChEA3 tissue library, osteoblast

Content: genes co-expressed with the factor in samples of this tissue

Co-expressed genes (300):
IFIT1, IFIT3, OAS1, IFI35, RSAD2, USP18, PSMB9, GALK1, PSMB8, IFIT2, ETV4, MX1, CXCL5, PSME1, IRF7, ARRB2, TUFM, CMPK2, CUEDC2, HERC6, GPS1, DRG2, XAB2, MRPL38, UBE2L6,
CCL2, RPL7A, NDUFV1, RIGI, UCK1, RPS6KA1, OASL, MRPS34, NOSIP, FCMR, FSD1, CUTA, RPS3, UQCRC1, MCAT, FMNL1, RPS6, HERC5, RPL18, CHEK2, ALDH16A1, SNRPB, PHB2, TNIP1, OTUB1,
SP110, MRPS18B, MRPL49, DHPS, RPS3A, TSFM, SAMHD1, UBD, PIH1D1, H1-10, RPL35, CDT1, SPINT1, MRPL2, TARBP2, INPP5D, GET3, PNPT1, PIM2, TK1, CXCL1, ISG15, PRDX2, ETNK2, COMMD4,
NUBP2, UBL7, RPS10, H1-0, AIP, RNF5, GPX1P1, AIF1L, LCE1F, RNASEH2A, RAB38, POC1A, CYFIP2, TSEN34, RPL14, RPL36, UBB, RPS16, EIF3G, TECR, SHMT1, EXOSC2, LGALS1, EIF4BP7, MRM3,
RPL13, CYP2S1, NAT14, CADM4, CIDEA, RPS5, SLC25A5, MRPL10, B2M, SH3BP1, OAS2, ATP5MC2, RPSA, RPL8, CLDN5, FUZ, TACO1, RPS7, TMSB10, IDH3B, EEF1A1, TMEM106C, GSTO1, TRIM14, RPS11,
HHEX, OSER1, PCNA, MVB12A, RPA2, RPL19, STOML2, AHCY, PHB1, RPS14, CCNB1, CDC20, RACK1, TRUB2, OAS3, GPSM3, PADI3, UCP2, IFIH1, RFC5, SUPT4H1, IFNLR1, WDR54, PLAAT4, IFITM1,
NELFE, RUVBL1, UROD, LSM2, CYC1, GRK6, DCTPP1, DYNC2I2, IMP3, ART5, CAPG, F11R, LSM4, DDX60, MICB, WRAP53, KLHDC3, GINS4, BIRC5, SUCLG1, SP100, RP11-467L13.5, KHDC1, TRIM21, USF1,
CHCHD2, GTF3C5, DENND2A, GSDMD, MRPL43, CD82, PLEK2, ECSIT, UGT3A2, TM7SF2, NUDT5, GCK, UQCRFS1P1, LCE1B, CASR, UBE2S, ZNF581, LPAR3, RBPMS2, AURKB, PSME2P2, STOX1, FBL, CCT4, NOL12,
IL11, ECHS1, NTPCR, PSMB3, DNTTIP1, PSME2, CARHSP1, COMMD1, MRPL58, RPL27, NOP56, TCEAL7, AAMP, CDK5RAP1, DCTN3, GTPBP6, THOC6, IFI44, B3GNT3, SMPDL3B, UBE2C, ILKAP, NCBP2AS2, MACROD1, CWF19L1,
RFC2, SIPA1, TREX1, MX2, CREB3L4, CDC25C, TUSC2, LAP3, CDK4, MRPL28, GPANK1, DNPEP, RPP25L, HSPBP1, DRG1, GSTP1, ABI3, MRPS2, RPL9, WDR18, CAMK1, BABAM1, HDAC1, AGBL5, VAMP5,
PPP1CA, ZYG11A, MTG1, GMPR2, EXOSC5, QARS, GRHPR, FAM241B, MTCH1, TRAPPC2L, MRPL11, UTP18, EEF1G, SLC37A4, MYO5C, USP44, PHF19, C1QL4, NIF3L1, RPL18A, RPL5, NMRAL1, METTL2A, NCAPH2, RUVBL2,
GATB, MRPL12, SLC38A3, DENND1C, ERH, DHRS13, MAF1, VNN2, SAP30BP, RAB34, PTOV1, NDUFS3, PRELID1, ATP5MC1, RHEBL1, RPL10A, RAE1, EBI3, STXBP2, RPL28, DTNB, PIN1, TRIM69, SNU13, TBCC
